somite 18
Danio rerio, FishEnrichr library Phenotype GeneRIF

Set type: genes linked to the term through PubMed papers that mention both

Genes (15):
- col14a1a (collagen, type XIV, alpha 1a)
- dio1 (iodothyronine deiodinase 1)
- dio2 (iodothyronine deiodinase 2)
- dio3b (iodothyronine deiodinase 3b)
- fgf3 (fibroblast growth factor 3)
- flcn (folliculin)
- gdf6a (growth differentiation factor 6a)
- jak2a (Janus kinase 2a)
- klf8 (KLF transcription factor 8)
- LOC100331704
- mmp11a (matrix metallopeptidase 11a)
- mmp11b (matrix metallopeptidase 11b)
- nr2f1a (nuclear receptor subfamily 2, group F, member 1a)
- pkp2 (plakophilin 2)
- spaw (southpaw)
